microRNA set: Madd
Species: Mus musculus
Database: miEAA, miRTarBase mature

microRNAs (12):
mmu-miR-125a-5p, mmu-miR-125b-5p, mmu-miR-3099-3p, mmu-miR-329-3p, mmu-miR-3470b, mmu-miR-3475-3p, mmu-miR-351-5p, mmu-miR-362-3p, mmu-miR-505-5p, mmu-miR-5114, mmu-miR-5133, mmu-miR-690
